Organism: Canis lupus familiaris
Source: Gene Ontology annotations
Aspect: biological process
Evidence codes: IEA electronic annotation

Genes annotated directly (1):
- AXIN2 (axin 2): involved in, IEA

Further genes annotated to more specific terms (3):
- HDAC10 (histone deacetylase 10)
- HMGB1 (high mobility group box 1)
- PRKCG (protein kinase C gamma)

GO term: regulation of mismatch repair
Any process that modulates the frequency, rate or extent of mismatch repair.
Identifier: GO:0032423
Parent terms: is a regulation of DNA repair
Regulates: regulates mismatch repair
Child terms with annotated genes: positive regulation of mismatch repair (3)
